Organism: Homo sapiens
Source: miEAA, GO Annotations indirect mature

microRNAs (58):
- hsa-let-7b-5p
- hsa-let-7e-5p
- hsa-miR-103a-2-5p
- hsa-miR-124-3p
- hsa-miR-1321
- hsa-miR-136-5p
- hsa-miR-1825
- hsa-miR-192-3p
- hsa-miR-194-3p
- hsa-miR-199a-5p
- hsa-miR-199b-5p
- hsa-miR-19a-5p
- hsa-miR-19b-1-5p
- hsa-miR-19b-2-5p
- hsa-miR-206
- hsa-miR-208a-5p
- hsa-miR-208b-5p
- hsa-miR-219b-3p
- hsa-miR-25-5p
- hsa-miR-27a-5p
- hsa-miR-29b-1-5p
- hsa-miR-302f
- hsa-miR-3157-5p
- hsa-miR-34a-5p
- hsa-miR-3612
- hsa-miR-3664-3p
- hsa-miR-3714
- hsa-miR-3925-3p
- hsa-miR-4270
- hsa-miR-4433a-3p
- hsa-miR-4441
- hsa-miR-4480
- hsa-miR-4695-5p
- hsa-miR-4708-3p
- hsa-miR-4722-5p
- hsa-miR-4739
- hsa-miR-4756-5p
- hsa-miR-4768-3p
- hsa-miR-4776-3p
- hsa-miR-510-5p
- hsa-miR-512-5p
- hsa-miR-515-5p
- hsa-miR-519e-5p
- hsa-miR-641
- hsa-miR-650
- hsa-miR-658
- hsa-miR-6728-3p
- hsa-miR-6753-5p
- hsa-miR-6754-5p
- hsa-miR-6808-5p
- hsa-miR-6809-5p
- hsa-miR-6819-3p
- hsa-miR-6877-3p
- hsa-miR-6893-5p
- hsa-miR-7113-5p
- hsa-miR-766-3p
- hsa-miR-940
- hsa-miR-98-5p

microRNA set: synaptobrevin 2-SNAP-25-syntaxin-1a-complexin I complex (GO:0070032)
